Organism: Escherichia coli K-12
Source: Gene Ontology annotations
Aspect: molecular function
Evidence codes: IBA biological aspect of ancestor; IDA direct assay; IPI physical interaction

Genes annotated directly (3):
- potD (spermidine preferential ABC transporter periplasmic binding protein): enables, IDA PMID:1939142; IDA PMID:8366082; IBA
- potF: enables, IDA PMID:8416922; IPI with 1,4-butanediammonium PMID:9651355; IBA
- ydcS (putative ABC transporter periplasmic binding protein/polyhydroxybutyrate synthase): enables, IBA

GO term: putrescine binding
Binding to putrescine, 1,4-diaminobutane, the polyamine formed by decarboxylation of ornithine and the metabolic precursor of spermidine and spermine.
Identifier: GO:0019810
Parent terms: is a polyamine binding; is a cation binding
